# pyridoxal 5'-phosphate salvage

Organism: Pseudomonas aeruginosa PAO1
Source: Gene Ontology annotations
Aspect: biological process
Evidence codes: IBA biological aspect of ancestor; IEA electronic annotation

Any process that generates pyridoxal 5'-phosphate, the active form of vitamin B6, from derivatives of it without de novo synthesis.

Genes annotated directly (1):
- pdxY (pyridoxamine kinase): involved in, IEA; IBA

Identifier: GO:0009443
Synonyms: pyridoxal 5' phosphate salvage
Parent terms: is a pyridoxal 5'-phosphate biosynthetic process; is a metabolic compound salvage
